Set: abnormal renal fat pad morphology
Species: Mus musculus (genes given as human orthologs)
Database: Harmonizome dataset MPO Gene-Phenotype Associations
Description: any structural anomaly of the encapsulated adipose tissue associated with the kidney (Mammalian Phenotype Ontology, MP_0008902)
Link: http://www.informatics.jax.org/searches/Phat.cgi?id=MP:0008902
Set type: phenotype
Association: gene-phenotype associations from phenotyping studies of knockout mice
Measurement: association by various assays depending on phenotype

Genes (10):
- G0S2 (G0/G1 switch 2)
- SOCS2 (suppressor of cytokine signaling 2)
- SIK3 (SIK family kinase 3)
- ESR1 (estrogen receptor 1)
- BSCL2 (BSCL2 lipid droplet biogenesis associated, seipin)
- CYP19A1 (cytochrome P450 family 19 subfamily A member 1)
- HTR2C (5-hydroxytryptamine receptor 2C)
- TNKS (tankyrase)
- ADIPOR2 (adiponectin receptor 2)
- POMC (proopiomelanocortin)
